# X-linked Emery-Dreifuss muscular dystrophy 6

Organism: Danio rerio
Source: Alliance of Genome Resources disease annotations
Evidence codes: IEA electronic annotation

An Emery-Dreifuss muscular dystrophy that has material basis in an X-linked recessive mutation of the FHL1 gene on chromosome Xq26.3.

Associated genes (2):
- fhl1b (four and a half LIM domains 1b): implicated via orthology, IEA based on FHL1 (Hsa)
- fhl1a (four and a half LIM domains 1a): implicated via orthology, IEA based on FHL1 (Hsa)

Identifier: DOID:0070251
Synonyms: EDMD6; Emery-Dreifuss muscular dystrophy 6; X-Linked Myopathy with Postural Muscle Atrophy; XMPMA
Parent terms: is a X-linked recessive disease; is a Emery-Dreifuss muscular dystrophy
